# arrhythmogenic right ventricular dysplasia 9

Organism: Homo sapiens
Source: GenCC gene-disease validity submissions

Genes (1):
- PKP2 (plakophilin 2): strong (autosomal dominant, Labcorp Genetics (formerly Invitae)) PMID:15489853 PMID:20716751; definitive (autosomal dominant, G2P) PMID:17010805 PMID:17041889

Identifier: MONDO:0012180
